Transcription factor: AT3G60580
Organism: Arabidopsis thaliana
Source: AGRIS AtRegNet (part 1 of 4)

DAP-seq targets, PMID 27203113 (8823):
AT5G38314, AT1G62520, AT1G42470, AT4G32510, SNL1, AT5G17233, AT1G23780, AT5G11280, AT3G10190, AT4G03590, AT4G21920, TKL, ATH1, AT3G24330, AT3G22260, HSP60-3A, AT4G02555, AT5G29602, AT2G22510, LpxK, AT1G09740, AT3G54390, AT5G26360, AT4G17790, AT5G39630,
AT1G05790, AT5G23510, DSPTP1, AT5G18770, AT3G30120, PRORP1, HEXO2, AT4G17310, AT4G30020, AT2G37730, AT3G26040, HSC70-1, PGSIP7, AT5G45470, AT3G43356, PSAF, AT1G20910, TET15, LCR83, AT4G03376, AT5G51790, AT1G10100, AT3G06340, HSL2, MFDX1,
AT5G49840, AT3G15604, HIK, AT5G24650, AT1G31935, AT5G57570, ty2, AT5G44820, NDB3, TBL10, AT1G78070, AT1G63835, GSTF2, RKF1, AT5G25920, AT4G03437, HSI2, AT5G62580, AT5G25170, AT2G28507, AT2G25740, AT1G80520, NP1, AT5G17795, AT1G52180,
MRD1, AT5G38690, AT1G79990, AT3G27030, GUT1, AT5G38050, KUF1, AT1G80580, HCF173, PIR121, AT5G35926, SUVH3, AT1G22870, AT1G72190, LBD26, AT5G35180, AT5G24690, AT2G44660, AT5G39410, AT4G03450, AT5G46915, AT2G29920, ATATH8, AT1G18265, AT1G56145,
MAP65-4, DCL3, TLL1, NAC076, AT2G19220, AT1G64370, AT5G27550, AT5G51830, PAM68, AT1G43610, AT2G07704, URE, GulLO6, AT4G34690, ATRAD17, CYCD3;1, NPR1, AT1G22540, AT1G36240, ATMIN7, AT1G54445, MYB49, AT5G29708, CAL, LPR1,
AT3G07115, AT1G78150, AT5G38830, HAP2, AT1G65020, AT1G20730, ACT12, AT3G44793, CYCD4;1, SAP, SPP1, AT5G41300, AT5G58790, NdhN, AT2G34820, AT5G60710, DAD1, RABE1b, AT5G01160, AT3G61420, AT4G10520, COL1, KCS3, TGH, AT2G06822,
AT5G51920, AT4G17350, AT5G38230, AT1G42480, AT3G58795, AT4G17410, AT5G64540, AT2G16405, AT1G69730, AT1G23390, AT2G17442, NRPB3, MPK19, PGI1, AT1G14450, BT3, AT3G54250, AT3G28220, AT2G20710, TOE3, AT1G21490, AT5G04500, RLP30, AT2G13160, SEP4,
AT5G26270, AT1G30280, ABCC13, AT2G33400, AT4G11100, AT3G12545, ftsh7, scpl30, AT5G48210, AME3, AT5G47690, SSL3, AT1G68700, CLT3, AT5G06125, AT5G19540, RLP50, AT5G45180, AT5G03900, AT5G06570, EIN2, LDA, AT5G07850, IAA34, AT3G16415,
AT1G45243, AT5G53770, EMB2217, AT5G27930, AT4G31805, AT5G23380, AT4G11230, AT4G09810, AT2G45990, LON3, AT5G65620, AT1G62210, AT3G03960, AT1G72530, ELIP1, AT4G18680, AT3G13225, AT1G31500, AT5G12110, AT1G76870, AT3G58330, AT3G55490, AT4G36032, ATSUV3, PLL2,
AT2G18410, PEX14, AT3G30737, ftsh4, AT2G30505, KAT1, AT3G28940, AT5G37310, AT5G07580, STP12, AT5G56120, AT5G26160, AT4G36210, STL2P, MIR426, AIRP1, AT3G59330, AT4G38050, AT5G64230, AT5G45200, TT8, AT4G02610, GASA1, AT4G08450, RS40,
AT3G02700, AT2G40316, BIG, PMR6, AT2G06950, AT5G22020, AT5G27037, AT4G06598, AT4G14100, AT4G33960, AT4G11000, FAP2, AT3G62970, AT2G24420, AT4G02200, FLS2, QWRF8, SERAT1;1, AT4G33625, AT5G54460, ENODL14, AT2G28270, CKX6, MYA2, AT1G15125,
AT5G27220, AT4G00270, AT1G76270, AGP20, AT1G65483, AT5G63700, 4CL5, ARA12, AT1G44790, XRI1, TRM5, PAPS2, AT2G31625, EXPA6, AT1G15490, CSLG3, AT5G16900, AT1G36890, BGLU14, AT1G31490, TBL9, AGP26, AT3G49300, AT3G11673, AT1G60840,
AT4G31830, AT5G42210, AT5G04760, CDPK9, HB23, CAX1, DHS, AT5G51812, AT1G74780, AT3G43270, AT3G28005, AT2G13090, AT3G22600, AT3G25572, AT3G29340, AT5G19830, CCB1, AT4G33480, PPC2, AT5G07160, AT4G38200, AT1G33813, NF-YB11, GolS3, DEL1,
AT3G56880, AT5G04010, AT2G15800, AT2G15271, AT1G80530, AT1G01800, DPMS1, AT2G31271, AT5G11560, AT4G13730, AT3G46183, AT4G37100, AT3G59765, AT2G40770, GolS10, AT1G31990, AT2G36730, AT3G42233, nPAP, WIN1, AT3G52240, PSK4, AT4G29930, AT5G43020, AT4G06572,
AT1G68220, AT4G16650, VPS35A, AT3G56408, RSZ22, AT5G45660, AT5G27700, BCA5, AT5G26790, GAPCP-2, AT5G46220, AT3G27825, AT5G09710, AT1G58590, ENODL20, AT2G41835, AT3G20430, AT5G33393, HRS1, CTF2A, AT2G14288, RABG3B, GC2, AT4G32475, G2484-1,
ZCF125, NET2D, AT4G32790, AT5G16300, AT3G43623, NAC083, IWS1, GPS1, AT3G28700, AT1G67130, AT5G01175, PHT1;2, B120, EMB2421, Tic62, AT2G05530, AT5G58575, AT3G24240, AT2G14700, AT3G59780, AT1G71240, GCD1, EMB3003, FBH2, AT2G12760,
AT2G36970, ERL1, AT1G45170, AT5G20165, AT3G26605, AT2G17500, AT1G08170, emb1997, AT3G24180, AT5G50230, AT5G43440, TET14, AT4G28460, FUS6, AT1G36730, AT5G51590, AT1G50732, AT5G62420, AT3G04970, AT1G78180, HB-12, CR88, AT1G06580, MYB122, HSF A4A,
SWEET17, AT1G20720, AT1G66475, AT3G43654, AT5G57250, PBB2, AT5G59080, RABA4C, VDAC4, AT3G54160, UBC9, POLA3, AT4G26540, AT4G13990, AT5G14850, AT5G52882, AT1G32820, RAP2.10, AT5G53815, CHR23, AT1G65810, AT4G34500, AT3G06870, EXT3, PCS1,
AT3G05470, AT3G43402, AT3G42540, PDF1, RGXT2, AT5G14370, ORP1C, MAPKKK16, AT3G43540, ABCB27, CRK34, PUM25, WAKL6, GLB1, AT1G63040, CYP86A7, AT1G13190, AT4G21500, GN, AT4G22740, AT1G62421, AT1G45246, AT5G27830, AT2G17477, ENDO5,
SPS2F, AT4G03165, TY1, AT5G48360, AT4G36660, AT2G21810, AT2G15000, BRK1, ABCB19, PYRD, MIR173, TRN1, RAE1, GALS2, AT2G41391, MAP70-4, AT4G17960, NF-YA4, AT3G02490, AT2G04150, SRF5, AT4G18260, TUB8, AT2G44770, AT5G31787,
AT2G42425, APC2, AT1G01250, SYP61, AT4G06600, AT2G23755, CSLB02, AT5G37330, AT5G36130, AT3G44325, AT4G32780, AT5G65290, HIT1, AT1G02150, AT2G45695, AT5G38060, AT1G19010, AT5G35732, AT5G53570, AT3G26850, GH9B14, NIG, PLDDELTA, UNE12, AT3G23850,
EMB2756, CYP705A28, FIP37, AMP1, ERCC1, AT1G67280, Cand7, AT4G10860, CYP707A2, XLG1, FCA, ROP10, AT4G29390, AT4G11190, AT1G31835, AT1G67148, ATDAD1, CYP86C3, AT2G14635, AT2G43630, ARP4, AT3G15520, AT1G72090, LCV2, AT1G72730,
AT1G59800, AT1G05020, GRF8, NINJA, MDAR1, AT5G42770, AT1G77460, AT5G09830, AT1G51320, AT1G63855, GIS, AT4G38020, AT3G14840, AT1G05120, AT3G04490, LHCB2.2, PLT2, AT1G55915, KUP10, MIR779, AT5G06350, UAH, PHB1, AT3G02770, Tic20-I,
AT4G11580, REV, DMR6, AT3G60440, AT4G17070, RBP45B, AT3G56420, AGP10, AT1G62120, TRM22, AT2G06235, AT4G38950, AT5G01940, ANNAT4, AT1G67780, AT4G32630, AT1G76600, AT4G04260, AT3G45450, AT5G44470, GRL, AT4G29920, PYL3, MYB66, CRY1,
DAZ1, GH9B5, AT3G46710, AT3G57450, GSTF12, AT4G26730, RBP47A, ARP9, RHD1, AT2G43600, CLE43, AT2G32235, AT5G44255, XI-I, BGLU18, ATPMEPCRD, AT3G14320, AT5G47440, CALS1, AT1G15790, AT4G39860, AT3G13590, DER1, AT3G46420, AT2G47010,
AT3G61260, ATH13, AT3G52830, AT3G30580, MEE18, CYP72A7, EIF4A-III, AT1G12230, AT5G62620, AT1G29160, AT3G49645, AT5G54980, AT5G66720, AT4G16935, AT3G60910, PIF7, AT1G58230, TO1, AT4G22370, PTAC4, AT1G21740, AT2G18969, ARIA, MIR418, AT5G35555,
RIN4, CYS1, AT1G15002, AT1G29465, MIR832, AT3G01325, AT3G21352, AT2G45390, MC4, AT3G54440, AT2G26050, AT1G25320, AT5G18920, CAD1, AT4G02405, AT1G41760, GDU2, AT1G66235, GRF3, AT1G30670, DIS1, AT2G28240, PGK, NPL41, AT1G28760,
AT2G39540, AT4G37900, FRS6, AT3G20930, AT4G28150, AT5G31838, OPS, PRMT10, AT5G04270, NBR1, AVP1, CYP81D7, AT3G18280, KAK, AT2G10802, AT2G27775, AT1G57740, REV1, TRM15, emb2170, APL2, AT1G30660, RPS28, AT4G32130, AT4G25730,
AT3G10120, AT5G37480, AT3G54100, VAMP727, ST4B, AT3G17550, VPS2.2, SP1L5, cycp3;1, AT5G03700, AT5G12280, AT5G11130, AT2G39670, AT5G16730, AT5G08340, AT3G42830, AT1G48230, AT4G19480, HCAR, AT4G38215, AT5G65305, ACX6, AT5G61140, AT4G29600, NRAMP2,
EDA25, AT5G28190, AT2G14040, AT2G13640, AT5G08720, BCAT-2, AT3G01410, AT5G11490, AT2G03821, PMDH1, AT2G40240, AT5G44680, AT3G59580, FRS8, AT1G10640, MLO10, AT5G36293, AT1G27385, AAE1, RLM3, SOB3, AT1G74088, AT3G60750, AT4G36130, AT5G23480,
AT2G35490, AT5G22700, LCR63, AT2G25590, AT5G18430, AT2G20870, AT5G03620, AT2G41550, AT3G56870, UGE1, AT5G41560, AT5G36925, TPP2, AT4G34555, SD1-13, AT4G31880, UGT76E1, AT3G14800, AT3G20920, WAKL3, AT5G57391, AT1G68552, FAR8, ABCE2, AT5G38393,
AT1G68030, AT1G18090, AT5G11290, AT3G48970, AT2G33850, D6PK, RING1B, AT3G46630, AT1G22120, AT2G44580, AT3G51510, ATB' BETA, AT1G37080, AT1G32375, AT1G09170, PAB3, AT1G52855, AT3G46810, TFL2, AT1G19330, IQD1, ACBP5, AT4G02715, AT1G77746, TSA1,
AT2G35310, E12A11, AT4G00752, AT5G56530, AT3G55605, MK, MAPKKK6, AT1G76970, AT4G11810, COP13, AT3G57110, AT1G68980, AT2G26680, BARS1, AT5G13940, CDKB2;2, AT1G05070, AT3G24490, AT5G06190, AT1G34030, MBR2, ABO5, CRF1, HEB1, NRT1.9,
NST-K1, LCBK1, AT5G48575, AtMYB103, AT1G34020, AT1G74390, PUR2, SHA, GG1, RPT2a, UBP23, RBOH F, AT4G36515, AT5G57130, GIP1, PSF1, APM1, AT2G21350, TTN5, AT5G04780, AT1G15260, DXPS1, AT1G09390, AT3G56050, PRA7,
AT5G57200, SNC4, SKOR, AT1G51030, AT2G23870, AT2G04860, HL, AT1G75710, AT3G10290, CESA1, AT4G31265, ABCG1, AT5G01470, HB-8, ABH1, AT5G57290, AGP13, GTE7, UMAMIT45, AT3G03790, AT3G47630, ZF14, RABG1, PDE149, AT1G22430,
AT2G37840, FMO GS-OX4, AT1G07830, TOM22-V, AT2G10660, AT4G13270, NIP1;2, AT4G28100, AT4G02580, AT1G63660, AT4G20450, AT2G18530, CASP2, AT1G29800, PHOS32, AT3G25795, SNZ, AT4G27270, AT4G31100, PTR3, UTR1, AT3G02910, NAC017, AT1G32030, ORP4C,
AT4G06537, AT4G12432, HB-3, AT2G07000, TT5, RFC3, AT3G50850, AT1G27860, AT2G20320, RAP, AT5G02870, MAP70-2, NUDX19, AT5G28937, AT4G01240, AT4G02340, AT4G26600, AT3G26700, ZW2, AT3G52120, AT2G40510, SOT16, AT5G40660, AT2G05400, UBP7,
AT2G24395, AT3G57340, AT3G01175, CLE7, AT1G12250, AT4G26555, AT3G61160, AT1G23000, AT5G03745, AT5G26620, AT5G56850, AT3G50420, AT5G43460, GRI, AT4G34950, AT2G47640, AT5G28285, PIP2B, AT1G08950, AT2G27900, AT4G08550, SERAT3;2, YLS7, AT3G15470, AT5G06660,
AT5G11080, AT4G28300, NPY5, AT5G13610, AT2G23060, BGAL10, VRN1, AT3G54080, AT1G67310, PCB2, AT1G09900, DEG3, UVR8, sks15, AT3G55960, AT1G21930, AT5G57710, SHM7, AT5G02520, AT4G33780, HAOX2, PRMT7, AT3G59230, AT1G52840, AT4G34550,
ARLA1A, AT1G80280, AT3G58240, TRX5, AT3G44830, AT5G35530, AT4G13220, AT2G33006, AT3G44610, AT4G31398, AT4G17483, ABCG37, AT1G27752, AT4G21770, AT4G06700, AT5G05990, AT4G13968, AT3G53560, CCX4, HDR, AT3G61118, AT5G61280, AT4G06570, AT5G18202, AT3G29634,
AT2G25460, FRO8, HMGB1, AT1G35612, AT1G75670, AT1G31510, AT1G44760, AT3G17920, AT4G28440, AT1G02080, AT5G18610, AT5G21020, AT2G15030, AT1G43680, ITPK4, AT4G04790, AT1G36840, AT1G13670, RLP45, AT1G34660, GI, VIIIA, AT2G19380, AT1G40099, TTN1,
AT1G68185, AT5G53320, AT1G31400, ZIM, AT5G16640, AT1G49210, ER, RFC2, KCO5, AT1G24510, AT4G17390, CMT3, AT5G46195, AT5G44290, PBS2, AT1G43770, HMA3, AT3G18282, ARF17, ZFP2, MRLK, AT5G06420, EXL4, AT1G58460, AT5G65400,
AT1G53645, AT5G26670, MES6, PHT4;1, CYCA2;3, AT5G04810, ELF5, AT1G69020, AT3G20260, U2.7, AT3G51570, AT5G22450, AT2G41451, NHX3, NP3, AT5G21910, LAC3, UMAMIT23, AT5G38380, AT2G38890, UMAMIT11, MYB4, AT1G31319, AT5G26912, AT5G34832,
AT1G33440, AT1G24330, D6PKL2, PGM3, emb2742, WOX11, AT5G23027, AT5G40130, AT4G16510, IRX14, CYP71B32, AT3G23600, AT2G35580, AT1G60120, AT3G07210, AT1G61600, AT2G31335, AT3G26990, FH19, JP630, AT4G09660, AT1G66460, AT2G33440, DSS1(I), HB17,
AT4G23780, PTR2, UGT72E2, AT1G15772, AT1G16180, AT2G01554, AT1G45248, AT1G67690, AT2G06390, NRPC2, XK-2, AT5G39460, ABI2, MCM3, AT2G06912, AT1G36690, AT5G35341, LTP, ERD7, AT4G06652, AT2G20619, ABCC5, AT3G02080, MLO2, KNAT6,
CIPK20, AUG5, AT5G53410, AT1G47940, AT1G69430, ARI14, AT3G56160, AT4G38540, AT1G62320, AT2G26882, EMB1030, AT1G70420, AT4G19440, AT3G43867, AT5G37476, NHL8, AT5G41120, PLP5, AT1G50670, PMI2, PAD2, BGLU4, HD2B, AT2G42885, AT1G77932,
DAU1, AT2G31110, AT2G05960, NADK2, GPX6, AT1G72960, AT3G27910, BZS1, AT4G11390, AT4G21060, AT1G60970, AT1G10090, AT3G14260, LOG5, IQD11, AT2G36402, AT1G27190, AT2G31150, XTH4, AT2G29910, emb2076, AT4G17990, AT2G43141, ARC5, AT3G50376,
BG_PPAP, CRLK2, STS, ARP7, AT1G61880, AT4G17908, PMSR4, AT1G43290, HSFA7A, AT1G01170, TOC75-I, AT2G35945, CESA10, AT5G01715, AT1G71980, XIA, VGT1, AT4G38760, PME5, AT3G02250, AT5G33070, AT1G77910, RUS6, AT2G19803, PRD1,
AT1G24159, AT3G15690, AT3G14410, TPS10, AT1G34770, RWA1, AT5G03130, AT4G14200, GlcNAc1pUT1, AT4G09120, AT1G34300, PAP29, HB33, VAD1, AT3G08610, AT2G36980, AT4G29020, AT5G51780, AT5G48970, CNGC13, AT2G16365, AT3G19000, ATM1, LINC2, AtSec20,
AT1G10380, AT5G41540, GCT, AT3G13686, RRP45a, SOS2, AT4G04745, DML2, GC4, HSFB2A, CYP96A15, RUP2, GLR5, HUB2, NTMC2T4, RBOHA, AT2G19390, ICU2, AT1G40085, AT4G22530, AT5G28160, CER3, PMSR1, MYB28, OPT1,
LNG1, AT1G71000, ARF8, PFK7, AT4G10050, AT4G27380, AT1G56700, AT1G05720, AT1G68040, AT1G51040, CPN60A, AT5G45510, AT4G29580, AT5G18750, TIP1, AT1G33785, AT2G37960, WIH2, AT2G23070, CRK12, AT3G33058, FZL, MYB95, AT1G49260, XIF,
AT3G04750, AT3G44780, AT1G04430, TKI1, HP6, SNRK2.2, LIG1, AT1G68080, CDC2, AT2G17410, AAE16, AT2G43990, AT4G31420, PA2, SCRL2, PA200, FKBP15-1, AT2G35570, AUR2, NPR4, AT3G47670, XRN4, PDR2, AT1G73570, AT3G28750,
AT5G07170, HSD5, AT5G56880, AT4G14160, TGA3, NRPB10, MAP65-2, AT5G14035, AT2G30032, AT3G45200, UCP3, AT3G54740, SLK3, NCRK, AT5G39995, UMAMIT17, AT2G01900, AT4G09430, LCR38, AT5G48730, LCR85, AT3G10015, PAP14, APC6, AT5G64450,
ATCSLC08, AT1G75510, HB27, AT3G24450, AT3G52580, AT4G13540, AT3G61400, AT1G52370, ASL5, CYP96A5, MUG1, PI4K GAMMA 7, AT2G13150, AT2G48160, AT4G22380, AT1G58561, AT1G30580, AT2G05800, LARP6c, AT1G55207, AT5G19920, AT3G08740, TOR, AT1G57620, AT1G04425,
AT4G09870, AT3G15480, ACDO1, AT5G08400, SULTR3;1, AT3G33130, AT2G22650, GCS1, SEN1, AT2G33390, AT5G65250, AT5G18748, AT1G55030, AT1G24310, AT1G09150, MCM9, AT1G70650, AT3G49490, MS3, AT5G28287, AT5G23575, AT4G22620, ALF4, URH1, DREB2A,
AT2G28200, AT2G37240, DCP5, NHX2, LACS7, AT5G17270, EMB2777, AT5G15546, HVA22H, ACR4, AO1, AT2G32110, AT5G56810, GAMMA CA2, PMP, AT1G61255, AT1G77370, AT2G07789, AT3G51110, AT1G14590, AT1G11710, VPS24.2, MIR862, AT2G06270, AT2G35430,
AT3G60150, AT4G01883, PUM12, AT4G34180, AT1G47390, TBL12, AT1G11440, THO5, CNGC17, ALC, AT1G04720, AT4G04750, AT5G38750, SIP1, GTG1, WOX13, AT4G17760, AT3G08960, AT3G44370, AT2G13130, WEE1, AT3G32180, AT1G78922, bZIP68, TAFII59,
CARAB-AK-LYS, AT3G06530, AT5G01760, AT4G24610, AT4G22800, AT5G42700, AT2G40050, AT4G31510, AT1G23440, AT1G20150, AT4G37920, CIP7, AT2G34050, AT3G15358, AT1G64890, AT3G15420, AT3G49510, AT1G68200, KCS21, MCM5, AT4G21910, ABF1, AT1G22570, AT4G37030, AT2G24692,
CRK27, AT5G51340, AT1G53785, NAC073, ADS4, AT5G02580, ERL2, MEE51, AT1G24040, FER, AT3G11120, AT1G13380, AT1G11070, MIR402, ULP1D, AT1G26170, AT4G08160, AT4G04150, AT4G14330, AT5G14280, NAC011, AT5G18140, AT4G19112, AT2G03350, AT1G36360,
CYCH;1, SERPIN1, AT2G16960, PHOT2, PSD, AT5G44320, CHR24, AT5G61120, AT2G14110, AT1G76620, GCL2, AT4G14805, GOS11, AT5G66950, YUC11, AT1G29290, AT4G28990, PDIL5-1, AT1G25420, BRD4, GBF2, AT3G16175, SLD1, AT5G21005, AT3G43524,
AT3G10460, AT5G26190, AT2G36916, AT2G44578, AT5G15390, AT4G36980, TCP14, ATYKT62, AT5G41530, AT2G46040, NLP7, AT3G13226, AT3G11560, AT2G14080, AT2G21220, AT1G35660, AT5G66440, AT4G38840, SUE4, emb2735, AT5G14440, AT3G01380, AT2G18370, ALPHA-SNAP1, OXP1,
SMB, AT1G60460, AT5G63680, AT5G02930, AT2G27360, SFC, AT5G53220, AIR3, AT1G68280, OBP4, AT4G01280, PHB2, AT2G38950, UREG, HRD, NF-YA6, AT5G23989, BAM7, TCP24, AT4G07934, AT4G14620, ZTL, AT2G35585, AT2G46850, EIF3G1,
AT1G43600, AT1G26520, HESO1, AT4G24320, AT2G04495, AT3G07400, AT3G44510, AT4G21650, NUDT17, AT1G62880, AT3G56280, AT5G52940, AT3G30740, GILT, AT3G56770, AT1G67060, AT1G28530, AT5G26582, AT5G26130, SDH2-2, AT3G22968, AT4G08860, AT2G13840, AT2G37070, AT4G09950,
AT5G50910, AT3G28850, AOP1, AT3G27360, AT2G20060, AT2G23300, FIO1, AT4G32990, ATS9, CYCA1;1, AT3G23300, MAF4, PHYLLO, HDK, FUS9, KAT3, AT1G11990, AT4G26480, AT3G44280, AT5G37140, AT4G39900, AT1G57550, AT2G41820, AT1G47280, AT5G66480,
AT5G04970, SAP7, AT5G52547, IBR1, SUFE2, AT4G08210, AT5G14520, GLC, ALDH3I1, cPT6, AT5G19500, AT1G06510, AT4G22400, AT5G62910, JAZ10, AT2G37510, NLA, AT2G37140, AT3G62590, AT4G07415, AT4G38480, AT3G45851, MAPR3, AT1G56030, HK3,
CEST, AT5G59460, POLD4, ABCC11, AT1G45688, AT3G49668, AT1G32860, UMAMIT15, AT4G26170, AT3G63070, AK-LYS1, AT1G54850, PRP39-2, LSH3, AT5G38030, NDPK1, MED32, MAPKKK7, BUBR1, GLY3, AT4G26180, AT1G23910, AT3G23680, AT4G32050, PUCHI,
AT2G05120, SCRL13, AT1G20405, AT2G46200, AIG2, SNOR105, SHOC1, MSI2, AT5G26622, AT3G46410, AT5G47250, CK1, AT3G25470, AT5G35753, AT2G34350, AT1G12470, FAP3, LAC8, AT2G07170, ATPI4K ALPHA, AT3G49350, XTH31, AT3G54750, FKBP15-2, GPK1,
AT1G14770, AT1G68420, AT5G53880, AT2G13310, AGP14, AT2G40925, AT3G19650, AT2G18860, AT1G04457, NAP1;4, AT1G61165, AT3G30211, RIC10, AT4G35335, VPS26B, AT3G05152, WRKY30, AT2G35880, MIR398b, AT5G30495, AT2G42320, AT4G38660, AT2G34170, RECQ4B, MSH1,
ckl10, AT5G22620, AT3G50370, AT1G65230, AT2G37290, AT1G32600, AT4G13263, AT1G58265, AT3G55160, AT3G12050, GK-1, AT2G02840, BTI2, AT5G57820, PP2-B14, AT2G25350, AT5G12920, AT2G28280, AT2G39110, AT1G48325, AT4G10300, AT1G51860, SAC3A, AT1G78500, AT3G27640,
MAP65-5, URO, AT1G50290, AT5G05200, OTLD1, UPL7, AT5G17350, AT3G03400, AT2G48030, AT4G11911, RHC2A, CHX25, ATHB13, DPMS3, AT4G23493, ELF9, AT3G17430, AT3G30416, AT3G45480, AT1G14345, AT1G29870, MBR1, AT1G67645, AT2G30120, AT3G03730,
AT4G16040, HAP6, AT1G16860, SUVH7, AT2G31902, AT4G03115, PMEI2, AT5G06050, SULTR3;5, MEKK1, AT4G34480, AT5G56140, NAPRT2, AAE15, AT4G37180, LBD29, AT4G23720, AT4G31660, PUP11, AT2G07300, AT1G73860, AT4G35130, AT2G15850, AT1G55000, AT1G31660,
GASA4, AT1G33380, AT5G18730, AT5G47570, AT2G05340, Cpn60beta3, CLF, AT4G04402, AT1G64561, AT4G07510, CRK40, RAX2, ZIP9, AT3G22450, AT3G33082, QC, AT2G30960, MYC4, AT2G01818, AT1G50780, AT2G05610, MHK, AT4G29654, AT2G43235, AT4G27900,
NIA1, AT2G41990, XIB, RBL, PHB3, AT1G62680, POLD2, RBL7, TOPP3, AT2G45730, COBL2, AT5G63280, AT3G02400, RALFL4, AT5G33441, LDOX, AT3G22970, AT1G04171, ALDH6B2, RBL2, AT5G20460, AT2G32320, AT5G23760, AT5G38600, MCM8,
AT3G05675, AT2G39805, EB1a, AT2G42247, AT2G40815, AT3G06090, AT4G25070, PRP40A, AT5G58750, RUS5, AT3G44940, MSH5, AT2G38010, CAM4, APG12B, AT3G29787, AT4G24880, ACO2, MYB105, AT3G60670, AT5G54855, AT3G50665, AT3G07670, AT2G24700, AT1G78190,
AT5G47940, AT3G23660, DEAR3, AT3G55350, RGD3, AT2G23820, AT3G56730, XEG113, AT3G30715, GTR2, LUG, AT1G77670, EMB2247, CP29, AT2G34950, VIN3, AT3G23550, SLAH1, AT4G23970, AT5G38720, BS1, AT5G52890, AT1G73740, AT4G10730, AT2G13460,
GATA11, AT3G26070, MIR164c, AT2G15300, LBD15, AT5G04840, AT1G32160, AT1G43010, MAP65-7, HAT3.1, IDA, AT1G35420, AT1G07030, AT2G47090, AT5G25200, AT5G02530, AT1G60835, THA1, AT5G03330, AT2G42560, AT5G62750, AT5G49690, GSL12, AT1G24210, AT5G01030,
AT5G48340, AT5G06540, ECIP1, AT5G39900, AT2G03640, AT2G17705, BRL2, MYB0, HDH, AT3G56370, AT1G07100, AT3G20640, SK19, AT4G17910, LAC13, FUS3, AT5G42360, AT1G26530, NF-YA5, WPP3, VDAC3, SKS1, AT5G09450, AT5G50110, AT3G01350,
AT5G01740, RR1, PAI2, XTH5, BLH4, AT3G22430, AT5G53360, ASL15, AT4G26210, AT1G50020, AT2G35130, AT4G33740, AT5G23200, AT1G25500, EMB1444, AT2G23950, LBD11, DRP4B, AT5G39110, RAD23A, AT5G20840, AT5G19390, AT1G24530, AT5G19050, PGSIP1,
CB5-E, AT3G03040, AT5G06970, AT4G39960, AT3G17845, AT4G19500, AT4G36080, HVA22B, AT5G07810, VEL2, AT5G46730, NRT1.7, ATAB2, GR-RBP6, AT4G09130, CYP71B6, ACA8, ATK5, TIP5;1, AT2G02620, IDD12, AT5G40700, MAD1, RAN-1, AT2G11890,
PDE338, AT2G01160, ASL1, MAP65-9, AT1G55070, MEF29, AT4G28550, MYB67, AT2G31990, AT3G43610, SFGH, YSL8, SRS3, PAH1, LRL2, DPB2, AT2G41225, AT1G32700, SRF7, ERS1, AT5G39861, SK41, AT4G23040, AT2G41040, AT5G46270,
AT4G04050, AT1G19860, AT1G12020, AT1G36320, CSD1, AT3G20390, AT1G14670, AT5G46160, AT4G36520, AT1G11112, AT3G54910, NOA1, AT4G11770, SADHU3-2, ACX5, AT4G14350, AT5G01860, GYRB2, AT3G55720, AT5G64600, ABCC3, AT3G06670, NRPB9B, AT5G60700, FUM1,
AT3G10760, PYD4, AT4G16410, AT4G33380, AT5G03995, ARK3, AT3G50301, AT4G11940, AT5G22340, AT1G61060, AT4G15430, AT4G19890, EML2, AT3G11110, BGLU22, MBD7, UBC12, FP3, PGGT-I, AT5G16590, AT1G38140, IQD25, AT5G24735, Hop3, AT2G26790,
AT3G07660, AT1G56720, IAA7, AT3G10990, AT2G14810, AT4G18060, AT3G09200, AT3G15770, AT1G35340, AT3G23310, AT4G33666, AT5G35950, AT2G30000, AT2G34370, FTSZ2-1, KCS9, AT5G25265, HUB1, AT1G56675, AT1G01730, PYL10, AT3G26890, CDI, AT4G26670, RLP16,
AT5G20500, OZF1, AT1G33470, AT1G20220, AT1G11100, CID11, AT5G18370, CPK18, AT5G35756, AT2G28780, AT5G47610, RAB1C, AT4G09500, AT1G35537, AT5G58000, AT3G09735, WVD2, AT1G33265, AT3G57157, AT1G44770, AT5G38370, AT1G26665, AT1G55535, AT3G60580, NIP4;2,
AT1G24095, AT1G26740, PP2AA3, AT1G50190, AT2G21300, AT3G09360, AT1G02410, AT1G01320, LUL3, AT4G19880, AT2G19260, AT1G53600, RBP31, IDD11, AT5G59670, AT3G62370, BGLU28, AT1G53163, RABA5d, AT5G23700, AT2G30060, AT1G04778, PG1, AP1, IDL4,
PD1, AT1G60180, SAM-2, AT5G13810, AT4G13505, AT1G76840, AT5G31804, LCR44, TBL31, AT4G35150, AT5G51280, AT2G18100, AT2G34357, AT2G12470, PHR2, AT2G21160, ABCA8, AT5G56730, AT5G49000, TBL32, AT2G16860, AT5G34780, AT3G46616, AT5G42850, AT5G45540,
VPS60.1, MYB117, AT3G42200, sks4, IAA18, MYB96, RANGAP2, AT3G49840, AT4G19110, AT1G26690, AT2G16520, MLP34, GT-1, TYRDC, AT5G35995, AT2G17340, ARI12, MOR1, ARI4, AT4G07720, AT5G27750, AT4G02110, IAR1, AT1G04680, AT5G11090,
AT2G35733, SLK1, AT2G40130, AT5G43822, CASP5, ARF10, AT3G11385, AT1G53120, WIP2, AT2G05150, RAP2.7, AT5G35740, AT2G17043, AT3G28980, AT5G33398, AT4G13650, AT3G44820, AT1G48120, FDM4, HB24, ATHAL3B, AT4G16460, AT3G17110, ICL, AT1G80000,
AT3G59310, OASA2, AT2G40200, AT4G22940, AT4G08540, AT1G08220, STY17, HA2, WRKY71, AT5G25475, AT5G14560, AT3G45760, AT5G01015, AT2G07811, PAR2, AT3G45530, AT5G25600, AT5G10420, AT1G10588, SOG1, AT2G36500, RL2, AT1G45160, RPL21C, MES12
